Organism: Homo sapiens
Source: Gene Ontology annotations
Aspect: biological process
Evidence codes: IEA electronic annotation; ISS sequence or structural similarity

Genes annotated directly (2):
- ABHD17A (abhydrolase domain containing 17A, depalmitoylase): involved in, ISS; IEA
- MYOZ1 (myozenin 1): involved in, IEA; ISS PMID:18846255

GO term: negative regulation of skeletal muscle tissue regeneration
Any process that stops, prevents, or reduces the frequency, rate or extent of skeletal muscle regeneration.
Identifier: GO:0043417
Synonyms: down regulation of skeletal muscle regeneration; down-regulation of skeletal muscle regeneration; downregulation of skeletal muscle regeneration
Parent terms: is a regulation of skeletal muscle tissue regeneration; is a negative regulation of developmental growth; is a negative regulation of wound healing
Regulates: negatively regulates skeletal muscle tissue regeneration
